Heterometrus petersii: curated Gene Ontology annotations
Source: UniProt-GOA
Evidence codes: EXP inferred from experiment

extracellular region (cellular component, GO:0005576)
- P0DJ34 (Potassium channel toxin kappa-KTx 2.7): located in, EXP PMID:20443192
